# LINC00618

Organism: Homo sapiens
Source: Enrichr library lncHUB lncRNA Co-Expression
Set type: genes whose expression correlates most with the named gene across public RNA-seq samples
Resource: https://amp.pharm.mssm.edu/lnchub/

Genes (100):
- CENPM (centromere protein M)
- CDCA3 (cell division cycle associated 3)
- POLA2 (DNA polymerase alpha 2, accessory subunit)
- HASPIN (histone H3 associated protein kinase)
- TEPSIN (TEPSIN adaptor related protein complex 4 accessory protein)
- CDC45 (cell division cycle 45)
- ZSWIM1 (zinc finger SWIM-type containing 1)
- MUTYH (mutY DNA glycosylase)
- CDCA5 (cell division cycle associated 5)
- CHTF18 (chromosome transmission fidelity factor 18)
- RPL36A (ribosomal protein L36a)
- CAPN15 (calpain 15)
- DPH7 (diphthamide biosynthesis 7)
- MTFR2 (mitochondrial fission regulator 2)
- GNB1L (G protein subunit beta 1 like)
- RNASEH2A (ribonuclease H2 subunit A)
- RTEL1 (regulator of telomere elongation helicase 1)
- EZH2 (enhancer of zeste 2 polycomb repressive complex 2 subunit)
- CENPH (centromere protein H)
- CDT1 (chromatin licensing and DNA replication factor 1)
- UHRF1 (ubiquitin like with PHD and ring finger domains 1)
- SIVA1 (SIVA1 apoptosis inducing factor)
- RAD54L (RAD54 like)
- FANCI (FA complementation group I)
- MND1 (meiotic nuclear divisions 1)
- VRK1 (VRK serine/threonine kinase 1)
- TCOF1 (treacle ribosome biogenesis factor 1)
- PRMT1 (protein arginine methyltransferase 1)
- DDX39A (DExD-box helicase 39A)
- SLC26A6 (solute carrier family 26 member 6)
- ACTR5 (actin related protein 5)
- EXOSC8 (exosome component 8)
- PPAN-P2RY11 (PPAN-P2RY11 readthrough)
- TEDC1 (tubulin epsilon and delta complex 1)
- NCLN (nicalin)
- TELO2 (telomere maintenance 2)
- PIF1 (PIF1 5'-to-3' DNA helicase)
- CDC20 (cell division cycle 20)
- HJURP (Holliday junction recognition protein)
- PUS1 (pseudouridine synthase 1)
- NUDT1 (nudix hydrolase 1)
- UBE2C (ubiquitin conjugating enzyme E2 C)
- CLASRP (CLK4 associating serine/arginine rich protein)
- TFAP4 (transcription factor AP-4)
- KMT5C (lysine methyltransferase 5C)
- UBE2S (ubiquitin conjugating enzyme E2 S)
- RPIA (ribose 5-phosphate isomerase A)
- CDC25C (cell division cycle 25C)
- AURKB (aurora kinase B)
- PPAN (peter pan homolog)
- KIFC1 (kinesin family member C1)
- ARHGAP4 (Rho GTPase activating protein 4)
- UCKL1 (uridine-cytidine kinase 1 like 1)
- DAZAP1 (DAZ associated protein 1)
- CACTIN (cactin, spliceosome C complex subunit)
- DUS3L (dihydrouridine synthase 3 like)
- SRSF2 (serine and arginine rich splicing factor 2)
- RUVBL2 (RuvB like AAA ATPase 2)
- CPSF1 (cleavage and polyadenylation specific factor 1)
- POC1A (POC1 centriolar protein A)
- ORC6 (origin recognition complex subunit 6)
- XRCC3 (X-ray repair cross complementing 3)
- LMNB2 (lamin B2)
- LSM7 (LSM7 homolog, U6 small nuclear RNA and mRNA degradation associated)
- RCCD1 (RCC1 domain containing 1)
- POLD1 (DNA polymerase delta 1, catalytic subunit)
- MRGBP (MRG domain binding protein)
- ZNF335 (zinc finger protein 335)
- FANCA (FA complementation group A)
- POLR1H (RNA polymerase I subunit H)
- BCL2L12 (BCL2 like 12)
- LIG1 (DNA ligase 1)
- PLK1 (polo like kinase 1)
- TCF3 (transcription factor 3)
- CDK5RAP1 (CDK5RAP1 mitochondrial tRNA methylthiotransferase)
- E2F1 (E2F transcription factor 1)
- TRMT1 (tRNA methyltransferase 1)
- CAPN10 (calpain 10)
- SRRT (serrate, RNA effector molecule)
- KIF18B (kinesin family member 18B)
- SUV39H1 (SUV39H1 histone lysine methyltransferase)
- ASCL2 (achaete-scute family bHLH transcription factor 2)
- RPS21 (ribosomal protein S21)
- RPS2 (ribosomal protein S2)
- TRAIP (TRAF interacting protein)
- CCNF (cyclin F)
- GTSE1 (G2 and S-phase expressed 1)
- DBF4B (DBF4B-CDC7 kinase regulatory subunit)
- TROAP (trophinin associated protein)
- WDR4 (WDR4 tRNA N7-guanosine methyltransferase non-catalytic subunit)
- SKA3 (spindle and kinetochore associated complex subunit 3)
- DHX34 (DExH-box helicase 34)
- SNRPA (small nuclear ribonucleoprotein polypeptide A)
- ANO9 (anoctamin 9)
- CHAF1A (chromatin assembly factor 1 subunit A)
- SPC24 (SPC24 component of NDC80 kinetochore complex)
- TEDC2 (tubulin epsilon and delta complex 2)
- RECQL4 (RecQ like helicase 4)
- PKMYT1 (protein kinase, membrane associated tyrosine/threonine 1)
- RALY (RALY heterogeneous nuclear ribonucleoprotein)
